# cholesteatoma

Organism: Rattus norvegicus
Source: Alliance of Genome Resources disease annotations
Evidence codes: IEA electronic annotation

A keratosis that is characterized by keratinizing squamous epithelium located in middle ear and/or mastoid, subepithelial connective tissue and by the progressive accumulation of keratin debris with or without surrounding inflammatory reaction.

Associated genes (11):
- Il1b (interleukin 1 beta): marker via orthology, IEA based on IL1B (Hsa)
- Stat4 (signal transducer and activator of transcription 4): marker via orthology, IEA based on STAT4 (Hsa)
- Tlr2 (toll-like receptor 2): marker via orthology, IEA based on TLR2 (Hsa)
- Cdkn1a (cyclin-dependent kinase inhibitor 1A): marker via orthology, IEA based on CDKN1A (Hsa)
- Il1a (interleukin 1 alpha): marker via orthology, IEA based on IL1A (Hsa)
- Mmp2 (matrix metallopeptidase 2): marker via orthology, IEA based on MMP2 (Hsa)
- Vegfa (vascular endothelial growth factor A): marker via orthology, IEA based on VEGFA (Hsa)
- Tlr4 (toll-like receptor 4): marker via orthology, IEA based on TLR4 (Hsa)
- Ereg (epiregulin): marker via orthology, IEA based on EREG (Hsa)
- Mmp9 (matrix metallopeptidase 9): marker via orthology, IEA based on MMP9 (Hsa)
- Hgf (hepatocyte growth factor): marker via orthology, IEA based on HGF (Hsa)

Further genes annotated to more specific terms (11):
Fgf2, Hif1a, Icam1, Il1r1, Il2, Il6, Mmp1, Mmp1b, Rela, Tnf, Tp53

Identifier: DOID:869
Synonyms: cholesteatomas
Parent terms: is a keratosis
Child terms with annotated genes: cholesteatoma of middle ear (18)
